Organism: Homo sapiens
Source: Enrichr library Rummagene kinases
Set type: gene sets mined from supplementary tables of open-access papers
Resource: https://rummagene.com/

Genes (32):
ATM, ATR, BAP1, BARD1, BLM, BRCA1, BRCA2, BRIP1, CDK12, CHEK1, CHEK2, FANCA, FANCC, FANCD2, FANCE, FANCF, FANCL, MMS22L, MRE11, PALB2, PARP1, PARP2, PPP2R2A, PTEN, RAD51B,
RAD51C, RAD51D, RAD54L, RB1, TONSL, TP53, WRN

Gene set: PMC9845315-41467 2023 35880 MOESM3 ESM.xlsx-Summary-Supplementary Data 1 Genetic Alterations Of DNA Damage Response DDR Genes In Prostate Cancer Cell Lines DDR1
Study: PMC9845315
